# amino acid transmembrane transporter activity

Organism: Drosophila melanogaster
Source: Gene Ontology annotations
Aspect: molecular function
Evidence codes: IBA biological aspect of ancestor; IDA direct assay; IMP mutant phenotype; ISS sequence or structural similarity; TAS traceable author statement

Enables the transfer of amino acids from one side of a membrane to the other. Amino acids are organic molecules that contain an amino group and a carboxyl group.

Genes annotated directly (26):
- acs (arcus): enables, IDA PMID:15843412; IMP PMID:37636057; ISS PMID:17443808
- CG12531 (uncharacterized protein): enables, IBA; ISS PMID:17443808
- CG12773 (uncharacterized protein): enables, ISS PMID:17443808
- CG13248 (uncharacterized protein): enables, IBA; ISS PMID:17443808
- CG13384 (uncharacterized protein): enables, ISS PMID:17443808
- CG13743 (uncharacterized protein): enables, ISS PMID:17443808
- CG1607 (uncharacterized protein): enables, ISS PMID:17443808
- CG1628 (uncharacterized protein): enables, ISS PMID:17443808
- CG30394 (uncharacterized protein): enables, ISS PMID:17443808
- CG32079 (uncharacterized protein): enables, ISS PMID:17443808
- CG4991 (uncharacterized protein): enables, ISS PMID:17443808
- CG5535 (uncharacterized protein): enables, ISS PMID:17443808
- CG7255 (uncharacterized protein): enables, ISS PMID:17443808
- CG7888 (uncharacterized protein): enables, ISS PMID:17443808
- CG8785 (uncharacterized protein): enables, ISS PMID:17443808
- ChT (Choline transporter): enables, ISS PMID:17443808
- Ctns (Cystinosin): enables, ISS PMID:17443808
- gb (genderblind): enables, ISS PMID:17443808
- kcc (kazachoc): enables, ISS PMID:17443808
- mnd (minidiscs): enables, TAS PMID:14505564
- Ncc69 (sodium chloride cotransporter 69): enables, ISS PMID:17443808
- NKCC (sodium potassium chloride cotransporter): enables, ISS PMID:17443808
- path (pathetic): enables, IDA PMID:15843412; ISS PMID:17443808
- polyph (polyphemus): enables, ISS PMID:17443808
- sbm (sobremesa): enables, ISS PMID:17443808
- tadr (torn and diminished rhabdomeres): enables, IBA

Further genes annotated to more specific terms (58):
aralar1, Balat, bdg, blot, CD98hc, CG11155, CG1265, CG13784, CG13793, CG13794, CG13795, CG13796, CG15279, CG16700, CG1698, CG31904, CG32081, CG33296, CG43066, CG43693, CG4476, CG4995, CG5646, CG8850, clumsy,
dmGlut, Eaat1, Eaat2, Ekar, Gat, GC1, GC2, GluRIA, GluRIIA, GluRIIB, GluRIIC, GluRIID, GluRIIE, GlyT, Grik, ine, JhI-21, KaiR1D, kar, List, mah, MFS9, NAAT1, Nmdar1, Nmdar2,
Ntl, Sfxn1-3, Sfxn2, slif, Ucp4A, VGAT, VGlut, w

Identifier: GO:0015171
Synonyms: amino acid permease activity
Parent terms: is a transmembrane transporter activity
Child terms with annotated genes: glutamate-gated receptor activity (13); amino acid:monoatomic cation symporter activity (25); acidic amino acid transmembrane transporter activity (9); basic amino acid transmembrane transporter activity (6); neutral L-amino acid transmembrane transporter activity (16); L-amino acid transmembrane transporter activity (50); gamma-aminobutyric acid transmembrane transporter activity (4); D-amino acid transmembrane transporter activity (1); amino acid:monoatomic cation antiporter activity (5)
